Beckwith-Wiedemann Syndrome
Homo sapiens, Comparative Toxicogenomics Database

Identifier: MESH:D001506

Marker or mechanism genes (5):
- H19-ICR: OMIM 130650
- CDKN1C (cyclin dependent kinase inhibitor 1C): PMID 22634751
- IGF2 (insulin like growth factor 2): PMID 8252039, 9349812
- KCNQ1 (potassium voltage-gated channel subfamily Q member 1): OMIM 130650
- KCNQ1OT1 (KCNQ1 opposite strand/antisense transcript 1): OMIM 130650
